Organism: Homo sapiens
Source: Harmonizome dataset COSMIC Cell Line Gene CNV Profiles
Set type: cell line
Association: gene-cell line associations by copy number variation of gene across cell lines
Measurement: copy number variation by microarray

Low copy number (2):
- OR2T11 (olfactory receptor family 2 subfamily T member 11)
- OR2T10 (olfactory receptor family 2 subfamily T member 10)

Gene set: SN12C
Human renal cell carcinoma cell line. (BRENDA Tissue and Enzyme Source Ontology, BTO_0004221)
